Nuclear receptor subfamily 4 group A (NR4A)
Homo sapiens, HGNC gene groups

Identifier: HGNC group 2079
Parent terms: subgroup of Nuclear hormone receptors (NR)

Members (3):
- NR4A2 (nuclear receptor subfamily 4 group A member 2)
- NR4A3 (nuclear receptor subfamily 4 group A member 3)
- NR4A1 (nuclear receptor subfamily 4 group A member 1)
